GO term: UTP:glucose-1-phosphate uridylyltransferase activity
Species: Mus musculus
Database: Gene Ontology annotations
Description: Catalysis of the reaction: alpha-D-glucose 1-phosphate + UTP = diphosphate + UDP-D-glucose.
Identifier: GO:0003983
Parent terms: is a UTP-monosaccharide-1-phosphate uridylyltransferase activity
Aspect: molecular function
Evidence codes: IBA biological aspect of ancestor; IEA electronic annotation; IMP mutant phenotype; ISO sequence orthology; ISS sequence or structural similarity

Genes annotated directly (1):
- Ugp2 (UDP-glucose pyrophosphorylase 2): enables, IMP (part of glycogen biosynthetic process) PMID:32286295; IMP (part of biosynthetic process) PMID:32286295; IEA; ISS; 4 more
